# TLYMPHOCYTE

Organism: Homo sapiens
Source: Enrichr library ARCHS4 Tissues
Set type: genes most highly and specifically expressed in a cell line or tissue across uniformly processed public RNA-seq samples
Resource: http://amp.pharm.mssm.edu/archs4

Genes (2316):
ABCD2, ABI3, ABRACL, ACP4, ACTA1, ACTB, ACTBP1, ACTBP11, ACTBP14, ACTBP2, ACTBP8, ACTBP9, ACTG1P10, ACTG1P11, ACTG1P12, ACTG1P14, ACTG1P15, ACTG1P19, ACTG1P2, ACTG1P20, ACTG1P21, ACTG1P23, ACTG1P24, ACTR3P2, ADAM19,
ADAM29, AGAP2, AHDC1, AIP, AKNA, AKR1C7P, AKR1C8, AKR1D1P1, ALDOAP1, ALDOAP2, ALOX12B, ALOX5AP, AMFR, AMZ2P2, ANAPC10P1, ANAPC16, ANAPC1P1, ANKRD31, ANKRD44, ANO9, ANP32AP1, ANP32BP1, ANTXRLP1, ANXA1, ANXA2P2,
ANXA2R, APBB1IP, API5P1, APOBEC3C, APOBEC3D, APOBEC3F, APOBEC3G, APOBEC3H, APOL2, APRT, ARAP2, ARB2BP, ARF4P1, ARF6, ARHGAP15, ARHGAP25, ARHGAP30, ARHGAP9, ARHGDIB, ARHGEF3, ARID3A, ARID5B, ARL4C, ARL6IP5, ARPC1B,
ARPC2, ARPC3, ARPC3P1, ARPC3P2, ARPC3P5, ARPC5, ARRDC5, ASB2, ASS1P1, ASTL, ATF4P3, ATG10, ATP1B3P1, ATP5F1AP2, ATP5F1AP3, ATP5F1BP1, ATP5F1CP1, ATP5F1E, ATP5F1EP2, ATP5MC2P3, ATP5MC2P4, ATP5MF, ATP5MF-PTCD1, ATP5MG, ATP5MGL,
ATP5MGP2, ATP5MGP3, ATP5MGP6, ATP5PBP6, ATP5PBP7, ATP6V0E1, ATP6V1E1P1, AVL9, B2M, B3GALNT1P1, B4GALT1, BACH2, BAK1P1, BANF1P3, BANF1P4, BAP1, BATF, BCAS2P2, BCAS4, BCDIN3D, BCL11B, BCL2, BCL2A1, BCL2L11, BCLAF1P1,
BDH2P1, BET1P1, BFSP2, BICDL1, BIK, BIN2, BIN2P1, BIRC3, BNIP3P11, BOLA2, BOLA2B, BRDT, BST2, BTBD7P1, BTBD9, BTF3P10, BTF3P13, BTF3P2, BTF3P4, BTF3P5, BTF3P9, BTG1, BTG1P1, BTLA, BTN3A1,
BTN3A2, BTN3A3, BUB3, BUB3P1, BZW1P1, BZW1P2, C1DP5, C1QBPP2, C2CD4D, CA5A, CA5B, CA6, CACNA1A, CACNG2, CACYBPP1, CALM1, CALM1P1, CALM2P2, CAMK4, CAP1P2, CAPZA1, CARD11, CARD16, CARD17P, CARD8,
CARMIL2, CASP1, CASP1P2, CASP4, CASP8, CBLB, CBX3P9, CCDC167, CCDC88C, CCL1, CCL20, CCL3, CCL3L1, CCL3L3, CCL4, CCL4L2, CCL5, CCND2, CCNHP1, CCNI2, CCNL2P1, CCR12P, CCR2, CCR4, CCR5,
CCR6, CCR7, CCR8, CCR9, CD2, CD200R1, CD226, CD247, CD27, CD28, CD37, CD3D, CD3E, CD3G, CD40LG, CD44, CD47, CD48, CD5, CD52, CD53, CD58, CD6, CD69, CD7,
CD70, CD74, CD80, CD8A, CD8B, CD8B2, CD96, CDC42P2, CDC42P3, CDC42P5, CDC42SE1, CDC42SE2, CDK2AP2, CDKN2A, CDRT15L2, CDV3P1, CEACAM21, CEACAMP3, CENPK, CEP43, CEPT1, CERKL, CFAP251, CFL1, CFL1P2,
CHCHD2P11, CHCHD2P2, CHCHD2P6, CHCHD2P8, CHCHD2P9, CHRNA6, CHST5, CHURC1-FNTB, CIAPIN1P, CIB1, CISH, CKLF, CKLF-CMTM1, CLDND1, CLEC2B, CLEC2D, CLECL1, CLIC1, CLIC1P1, CLIC3, CMAHP, CMC2, CNN2P1, CNN2P4, CNNM2,
CNOT7P1, COMMD6, CORO1A, COX20P1, COX20P2, COX6C, COX6CP10, COX6CP17, COX7A2, COX7B, COX7CP1, CPA5, CPB1, CREM, CRIP1, CRTAM, CSF2, CSKMT, CST7, CTAGE6, CTHRC1P1, CTLA4, CTSW, CXCL13, CXCR3,
CXCR4, CXCR6, CYCSP38, CYCSP39, CYCSP55, CYLD, CYP4F22, CYTIP, DAP3P2, DAZAP2, DAZAP2P1, DBF4P1, DBH, DCUN1D3, DDX10P2, DEF6, DENND1C, DENND2D, DGAT2L7P, DGKA, DHX9P1, DLX6, DNAI2, DNAJA1P2, DNAJA1P3,
DNAJB1P1, DNAJC8P1, DOC2GP, DOCK10, DOCK2, DOCK8, DOK2, DPP4, DPRXP3, DTHD1, DUSP2, DUSP4, DUXAP1, E2F3P1, EDAR, EDARADD, EEF1A1P1, EEF1A1P10, EEF1A1P11, EEF1A1P12, EEF1A1P13, EEF1A1P14, EEF1A1P15, EEF1A1P16, EEF1A1P17,
EEF1A1P19, EEF1A1P2, EEF1A1P20, EEF1A1P21, EEF1A1P22, EEF1A1P24, EEF1A1P25, EEF1A1P26, EEF1A1P27, EEF1A1P28, EEF1A1P29, EEF1A1P3, EEF1A1P30, EEF1A1P32, EEF1A1P33, EEF1A1P34, EEF1A1P36, EEF1A1P38, EEF1A1P4, EEF1A1P42, EEF1A1P5, EEF1A1P6, EEF1A1P7, EEF1A1P8, EEF1A1P9,
EEF1B2P1, EEF1B2P2, EEF1B2P3, EEF1B2P4, EEF1B2P6, EEF1B2P7, EEF1DP1, EEF1GP1, EEF1GP2, EEF1GP4, EEF1GP5, EEF1GP8, EGR2, EIF1P1, EIF1P3, EIF1P7, EIF2S2P3, EIF2S2P4, EIF3FP3, EIF3IP1, EIF3LP1, EIF3LP2, EIF4A1P10, EIF4A1P2, EIF4A1P4,
EIF4A1P5, EIF4A1P9, EIF4A2P3, EIF4BP3, EIF5A, EIF5AL1, EIF5AP4, ELF1, ELOB, ELOBP1, ELOBP2, ELOCP2, ELOCP31, EMB, EMBP1, EML4, EML6, EMP3, ENO1P1, ENO3, ENTHD1, EOMES, ERAP2, ERHP1, ERP27,
ESPN, ETS1, EVI2A, EVI2B, EVL, EXOSC3P1, EYA1, F5, FAAH2, FABP5P1, FAM107A, FAM107B, FAM124A, FAM133DP, FAM209A, FAM32BP, FAM9B, FAS, FASLG, FAU, FAUP1, FCMR, FDPSP8, FERMT3, FGD3,
FGF23, FGF8, FGFBP2, FKBP11, FKBP1C, FLT3LG, FNDC8, FNDC9, FOXP1, FOXP2, FOXP3, FRG1JP, FTH1P10, FTH1P11, FTH1P15, FTH1P16, FTH1P22, FTH1P23, FTH1P3, FTH1P4, FTH1P5, FTH1P8, FTLP3, FUNDC2P4, FXYD5,
FYB1, FYN, GADD45B, GALM, GALR2, GAPDHP1, GAPDHP2, GAPDHP21, GAPDHP25, GAPDHP31, GAPDHP37, GAPDHP38, GAPDHP40, GAPDHP41, GAPDHP44, GAPDHP58, GAPDHP60, GAPDHP61, GAPDHP63, GAPDHP64, GAPDHP65, GAPDHP67, GAPDHP68, GAPDHP69, GAPDHP70,
GAPDHP71, GAPDHP72, GAPDHP73, GARIN3, GATA3, GBP1, GBP1P1, GBP2, GBP5, GBP7, GCNT4, GCSAM, GDPGP1, GFI1, GIMAP1, GIMAP1-GIMAP5, GIMAP2, GIMAP3P, GIMAP4, GIMAP5, GIMAP6, GIMAP7, GINS4, GLRXP3, GMFG,
GNG2, GNG8, GNGT2, GNLY, GOLGA5P1, GOT2P2, GPR15, GPR152, GPR171, GPR174, GPR18, GPR183, GPR55, GPR65, GPR68, GPR85, GPS2P1, GPSM3, GRAP, GRAP2, GRK6P1, GTF2H5, GTF2IP13, GTSF1L, GULOP,
GVINP1, GZMA, GZMB, GZMH, GZMK, GZMM, GZMOP, H2AC3P, H2AC9P, H2AZP1, H2AZP6, H3-3B, H3-5, H3C9P, H3P16, H3P44, H3P6, HARBI1, HAVCR2, HCG4P11, HCG4P3, HCG4P8, HCLS1, HCST, HEATR9,
HERC2P5, HERC2P8, HFE, HIF3A, HIGD1AP14, HIGD1AP18, HINT1, HLA-A, HLA-B, HLA-C, HLA-E, HLA-F, HLA-G, HLA-J, HLA-K, HLA-L, HLA-U, HLA-W, HMGB1P1, HMGB1P10, HMGB1P11, HMGB1P17, HMGB1P20, HMGB1P24, HMGB1P37,
HMGB1P4, HMGB1P5, HMGB1P8, HMGB3P32, HMGB3P4, HMGN1P14, HMGN1P38, HMGN2P13, HMGN2P18, HMGN2P20, HMGN2P23, HMGN2P27, HMGN2P31, HMGN2P32, HMGN2P34, HMGN2P41, HMGN2P46, HMGN2P7, HMHB1, HMOX2, HNRNPA1L3, HNRNPA1P10, HNRNPA1P11, HNRNPA1P12, HNRNPA1P13,
HNRNPA1P14, HNRNPA1P15, HNRNPA1P17, HNRNPA1P2, HNRNPA1P20, HNRNPA1P21, HNRNPA1P25, HNRNPA1P26, HNRNPA1P27, HNRNPA1P28, HNRNPA1P30, HNRNPA1P32, HNRNPA1P34, HNRNPA1P35, HNRNPA1P36, HNRNPA1P37, HNRNPA1P38, HNRNPA1P39, HNRNPA1P4, HNRNPA1P40, HNRNPA1P41, HNRNPA1P42, HNRNPA1P43, HNRNPA1P44, HNRNPA1P47,
HNRNPA1P5, HNRNPA1P50, HNRNPA1P51, HNRNPA1P55, HNRNPA1P56, HNRNPA1P57, HNRNPA1P6, HNRNPA1P61, HNRNPA1P62, HNRNPA1P63, HNRNPA1P64, HNRNPA1P66, HNRNPA1P67, HNRNPA1P68, HNRNPA1P7, HNRNPA1P70, HNRNPA1P71, HNRNPA1P76, HNRNPA1P8, HNRNPA3P15, HNRNPA3P2, HNRNPA3P3, HNRNPA3P8, HNRNPCL1, HNRNPCL4,
HNRNPCP2, HNRNPCP3, HNRNPCP4, HNRNPKP1, HNRNPKP2, HNRNPKP4, HNRNPL, HOMER2P1, HOPX, HOXB2, HS3ST1, HSF5, HSP90AA2P, HSP90AA4P, HSP90AA5P, HSP90AB2P, HSP90AB3P, HSP90AB4P, HSP90AB6P, HSPA4, HSPA8P1, HSPA8P11, HSPA8P16, HSPA8P18, HSPA8P20,
HSPA8P4, HSPA8P5, HSPA8P7, HSPA8P8, HSPA8P9, HSPA9P1, HSPB1P2, HSPD1P1, HSPD1P10, HSPD1P2, HSPD1P5, HSPD1P7, HSPD1P8, HSPE1P13, HSPE1P2, HSPE1P3, HSPE1P5, HSPE1P6, HSPE1P7, HSPE1P8, HUS1B, ICAM3, ICOS, ID2, IFI16,
IFI44L, IFI6, IFITM1, IFITM2, IFITM5, IFNG, IFNL1, IFNL3P1, IGBP1P1, IGFLR1, IGHV1-3, IGHV1OR15-1, IGHV1OR15-3, IGHV3-29, IGHV3-36, IKZF1, IKZF3, IL10RA, IL12RB1, IL12RB2, IL13, IL16, IL17A, IL17F, IL18R1,
IL18RAP, IL2, IL21, IL21R, IL22, IL23A, IL23R, IL24, IL26, IL27RA, IL2RA, IL2RB, IL2RG, IL3, IL31, IL32, IL36A, IL4, IL5, IL7R, IL9, IL9R, IL9RP3, IMPDH1P10, INGX,
IPCEF1, IRF1, IRF2BPL, ISG15, ISG20, ITGA4, ITGAL, ITGB2, ITGB7, ITK, ITM2A, JAK3, JAKMIP1, JAML, KCNA3, KIF4CP, KIR2DS2, KIR3DL2, KISS1R, KLF4P1, KLHDC7B, KLHL33, KLLN, KLRB1, KLRC1,
KLRC2, KLRC3, KLRC4, KLRC4-KLRK1, KLRD1, KLRK1, KMT5AP1, KRT18P39, KRT18P57, KRT2, KRT72, KRT73, KRT8P34, KRTAP16-1, KRTAP29-1, KYNUP1, LAG3, LAIR2, LAP3P2, LAPTM5, LAT, LAX1, LBH, LCK, LCMT2,
LCP1, LCP2, LDHAP1, LDHAP2, LDHAP3, LDHAP4, LDHAP5, LDHAP7, LDHB, LDHBP2, LEF1, LEPROTL1, LGALS14, LILRP2, LIMD2, LIME1, LINGO4, LITAF, LMOD3, LPAR5, LPIN3, LPXN, LRRC69, LRRC8C, LRRFIP1,
LRRN3, LRTM1, LSP1, LTA, LTB, LY6E, LY9, LYAR, LYPD4, LYPLA1P3, LYPLA2P1, LYST, MACC1, MAF, MAL, MAP1LC3B2, MAP2K4P1, MAP4K1, MAT2B, MBNL1, MCOLN2, MCUB, MED19, MEI1, MEOX1,
MFNG, MICOS10P3, MIF, MIX23, MIXL1, MKRN9P, MLLT3, MOGAT3, MORF4L1P1, MPV17L, MPZL3, MRGPRD, MRPL37P1, MRPL57P3, MRPS18AP1, MRRFP1, MSN, MSNP1, MSX2P1, MT-ATP6, MT-CO2, MT-CYB, MT1F, MT1P3, MT1XP1,
MT2P1, MTA2, MTATP6P1, MTATP6P2, MTATP8P1, MTCO1P12, MTCO1P2, MTCO1P22, MTCO1P40, MTCO2P12, MTCO2P2, MTCO2P22, MTCO3P12, MTCYBP18, MTFP1, MTHFD1P1, MTHFD2P1, MTHFD2P7, MTND1P23, MTND2P28, MTND2P38, MTND2P8, MTND4P11, MTND4P12, MTND5P11,
MTND6P22, MTND6P3, MTND6P4, MTO1, MTRNR2L10, MTRNR2L11, MTRNR2L4, MUCL1, MYADML, MYCBPAP, MYL12A, MYL12AP1, MYL12B, MYL12BP1, MYL12BP2, MYL12BP3, MYL6, MYL6P1, MYL6P2, MYL6P3, MYL6P5, MYO1G, NABP1, NACA2, NACA3P,
NACA4P, NACAP2, NACAP7, NAP1L1P3, NBPF13P, NCR2, NCR3, NDFIP2, NDUFA1, NDUFA3, NDUFAF4P1, NDUFB2, NDUFB8, NDUFB8P2, NDUFB9P2, NDUFV2P1, NEK8, NEUROD2, NFATC2, NFATC3, NFKB1, NIFKP1, NKG7, NKX3-1, NLRC3,
NLRC5, NLRP6, NMI, NOG, NOP10, NOSIP, NPM1P10, NPM1P12, NPM1P13, NPM1P14, NPM1P18, NPM1P19, NPM1P2, NPM1P21, NPM1P22, NPM1P23, NPM1P24, NPM1P26, NPM1P27, NPM1P29, NPM1P30, NPM1P31, NPM1P32, NPM1P33, NPM1P34,
NPM1P35, NPM1P36, NPM1P37, NPM1P38, NPM1P39, NPM1P4, NPM1P40, NPM1P41, NPM1P42, NPM1P45, NPM1P46, NPM1P47, NPM1P48, NPM1P5, NPM1P50, NPM1P51, NPM1P6, NPM1P8, NPM1P9, NR4A3, NR6A1, NRBF2P3, NSRP1P1, NT5C3AP1, NTRK1,
OAS2, OASL, OCIAD2, OCM, OR10AH1P, OR10G2, OR1F2P, OR1X1P, OR1X5P, OR52N4, OR52P1, OR52U1P, OR56B2, OR5B21, OST4, OSTF1, OSTF1P1, OTUB1, OXNAD1, P2RY10, P2RY8, PA2G4P1, PA2G4P2, PA2G4P4, PABPC1P1,
PABPC1P10, PABPC1P2, PABPC1P3, PABPC1P4, PABPC3, PAG1, PAGE5, PARP15, PARP8, PATL2, PBX4, PCDHB1, PCED1B, PCNAP3, PCNX2, PCSK5, PCSK7, PDCD1, PDCD5P2, PDCL3P3, PDCL3P6, PDE3B, PDGFA, PEBP1P3, PEDS1-UBE2V1,
PET100, PFDN5, PFN1, PFN1P1, PFN1P11, PGAM1P10, PGAM1P12, PGAM1P2, PGAM1P6, PGAM4, PGBD4, PGBD4P1, PGGHG, PGK1P2, PHB1P11, PHB1P21, PHB1P3, PHF2P2, PHF5AP1, PIGHP1, PIGY, PIK3CD, PIK3CG, PIK3R5, PIM2,
PIP4K2A, PITX1, PKMP1, PKMP4, PKMP5, PLAAT4, PLD5, PMAIP1, PMCH, POLR2MP1, POTEG, POTEI, POTEKP, POU2F2, PPIAL4A, PPIAL4C, PPIAL4D, PPIAP11, PPIAP13, PPIAP16, PPIAP19, PPIAP2, PPIAP21, PPIAP22, PPIAP29,
PPIAP3, PPIAP30, PPIAP31, PPIAP33, PPIAP6, PPIAP7, PPIAP9, PPM1N, PPP1CA, PPP1R16B, PPP1R18, PPP1R2C, PPP1R2P1, PPP2R5C, PRADC1P1, PRDM1, PRELID1P1, PRELID1P4, PRF1, PRKCB, PRKCH, PRKCQ, PRMT1P1, PRPF38AP1, PRR13,
PRR13P3, PRR13P5, PRR29, PRRG3, PRSS3P3, PSD4, PSMA2P3, PSMA5, PSMA6P1, PSMA6P2, PSMA8, PSMB10, PSMB11, PSMB3, PSMB3P2, PSMB8, PSMB9, PSMC1P11, PSMC1P4, PSMC1P5, PSMC1P8, PSMC1P9, PSME1, PSME2, PSME2P2,
PSTPIP1, PTGER2, PTGER4, PTGES3P1, PTGES3P2, PTMAP2, PTMAP3, PTMAP4, PTMAP5, PTMAP8, PTPN22, PTPN6, PTPN7, PTPRC, PTPRCAP, PVRIG, PVRIG2P, PYHIN1, QRSL1P3, R3HDM2P2, RAB11FIP1, RAB19, RAB1C, RAB27A, RAB43P1,
RAC1P2, RAC1P4, RAC2, RAD23BP1, RAD54L2, RAET1L, RANP1, RANP5, RANP6, RAP1B, RASAL3, RASGRP1, RASSF3, RASSF5, RBBP4P1, RBM22P2, RBM8B, RBMX2P3, RBMXP2, RBMY2FP, RBPJP6, REG4, RGCC, RGS1, RGS10,
RGS16, RHOF, RHOH, RHOXF2B, RIC8B, RLN1, RLN2, RLN3, RNF125, RNF168, RNF207, RNF5P1, RNF7P1, RNPS1P1, RORA, RPL10, RPL10AP1, RPL10AP2, RPL10AP3, RPL10AP6, RPL10L, RPL10P1, RPL10P14, RPL10P15, RPL10P3,
RPL10P5, RPL11P5, RPL12P1, RPL12P10, RPL12P11, RPL12P12, RPL12P13, RPL12P14, RPL12P15, RPL12P17, RPL12P18, RPL12P19, RPL12P2, RPL12P21, RPL12P26, RPL12P27, RPL12P29, RPL12P33, RPL12P35, RPL12P37, RPL12P38, RPL12P4, RPL12P41, RPL12P42, RPL12P6,
RPL12P8, RPL13A, RPL13AP, RPL13AP2, RPL13AP20, RPL13AP23, RPL13AP25, RPL13AP3, RPL13AP5, RPL13AP6, RPL13AP7, RPL13P, RPL13P12, RPL13P2, RPL13P6, RPL14P1, RPL14P3, RPL14P5, RPL15P1, RPL15P18, RPL15P2, RPL15P20, RPL15P3, RPL15P4, RPL17P11,
RPL17P20, RPL17P22, RPL17P25, RPL17P26, RPL17P33, RPL17P37, RPL17P40, RPL17P41, RPL17P43, RPL17P44, RPL17P51, RPL18A, RPL18AP15, RPL18AP16, RPL18AP3, RPL18AP7, RPL18P13, RPL19P11, RPL19P13, RPL19P20, RPL19P21, RPL21, RPL21P1, RPL21P10, RPL21P103,
RPL21P104, RPL21P106, RPL21P109, RPL21P11, RPL21P110, RPL21P111, RPL21P112, RPL21P116, RPL21P119, RPL21P12, RPL21P120, RPL21P122, RPL21P123, RPL21P126, RPL21P127, RPL21P129, RPL21P13, RPL21P131, RPL21P132, RPL21P134, RPL21P135, RPL21P136, RPL21P17, RPL21P18, RPL21P2,
RPL21P28, RPL21P3, RPL21P33, RPL21P39, RPL21P4, RPL21P40, RPL21P41, RPL21P42, RPL21P43, RPL21P44, RPL21P5, RPL21P50, RPL21P6, RPL21P65, RPL21P66, RPL21P67, RPL21P7, RPL21P71, RPL21P75, RPL21P8, RPL22P11, RPL22P19, RPL23A, RPL23AP11, RPL23AP14,
RPL23AP15, RPL23AP16, RPL23AP18, RPL23AP19, RPL23AP2, RPL23AP3, RPL23AP35, RPL23AP37, RPL23AP38, RPL23AP41, RPL23AP42, RPL23AP43, RPL23AP44, RPL23AP46, RPL23AP48, RPL23AP52, RPL23AP53, RPL23AP55, RPL23AP57, RPL23AP58, RPL23AP59, RPL23AP6, RPL23AP61, RPL23AP64, RPL23AP65,
RPL23AP69, RPL23AP71, RPL23AP73, RPL23AP74, RPL23AP75, RPL23AP77, RPL23AP78, RPL23AP81, RPL23AP83, RPL23AP89, RPL23AP90, RPL23AP91, RPL23AP97, RPL23P2, RPL24P2, RPL24P4, RPL24P7, RPL24P8, RPL26P19, RPL26P31, RPL26P35, RPL26P37, RPL27, RPL27A, RPL27AP,
RPL27AP5, RPL27AP8, RPL28, RPL29P11, RPL29P12, RPL29P14, RPL29P19, RPL29P2, RPL29P22, RPL29P24, RPL29P28, RPL29P3, RPL29P30, RPL29P33, RPL29P7, RPL30P14, RPL30P15, RPL30P3, RPL30P4, RPL30P5, RPL30P7, RPL31, RPL31P11, RPL31P12, RPL31P28,
RPL31P35, RPL31P47, RPL31P49, RPL31P61, RPL31P63, RPL31P7, RPL32, RPL32P28, RPL32P31, RPL32P33, RPL32P34, RPL32P9, RPL34, RPL34P1, RPL34P18, RPL34P22, RPL34P23, RPL34P26, RPL34P27, RPL34P31, RPL34P33, RPL34P34, RPL34P6, RPL35, RPL35AP21,
RPL35AP32, RPL35AP33, RPL35AP35, RPL35P1, RPL35P2, RPL35P3, RPL35P4, RPL35P5, RPL35P9, RPL36, RPL36AL, RPL36AP10, RPL36AP13, RPL36AP21, RPL36AP26, RPL36AP39, RPL36AP40, RPL36AP41, RPL36AP45, RPL36P16, RPL36P2, RPL37AP1, RPL37AP8, RPL37P1, RPL37P15,
RPL37P2, RPL37P23, RPL37P6, RPL38P4, RPL39, RPL39L, RPL3P1, RPL3P10, RPL3P11, RPL3P12, RPL3P2, RPL3P3, RPL3P4, RPL3P5, RPL3P6, RPL3P7, RPL3P8, RPL3P9, RPL41, RPL41P2, RPL4P1, RPL4P2, RPL4P3, RPL4P4, RPL4P5,
RPL5P1, RPL5P10, RPL5P11, RPL5P12, RPL5P13, RPL5P14, RPL5P17, RPL5P22, RPL5P23, RPL5P24, RPL5P25, RPL5P27, RPL5P29, RPL5P3, RPL5P32, RPL5P34, RPL5P35, RPL5P4, RPL5P5, RPL5P6, RPL5P8, RPL5P9, RPL6P25, RPL6P27, RPL6P29,
RPL6P30, RPL7, RPL7AP11, RPL7AP14, RPL7AP26, RPL7AP30, RPL7AP31, RPL7AP34, RPL7AP4, RPL7AP58, RPL7AP6, RPL7AP60, RPL7AP66, RPL7AP73, RPL7AP8, RPL7P1, RPL7P10, RPL7P11, RPL7P12, RPL7P13, RPL7P15, RPL7P16, RPL7P19, RPL7P2, RPL7P20,
RPL7P23, RPL7P24, RPL7P26, RPL7P27, RPL7P29, RPL7P32, RPL7P33, RPL7P35, RPL7P36, RPL7P37, RPL7P38, RPL7P4, RPL7P42, RPL7P44, RPL7P47, RPL7P48, RPL7P49, RPL7P50, RPL7P52, RPL7P53, RPL7P56, RPL7P58, RPL7P59, RPL7P6, RPL7P60,
RPL7P61, RPL7P7, RPL7P8, RPL7P9, RPL8P2, RPL9P18, RPL9P2, RPL9P25, RPL9P28, RPL9P3, RPL9P32, RPL9P7, RPLP0P2, RPLP0P6, RPLP1, RPLP1P11, RPLP1P13, RPLP1P6, RPLP2, RPS10P14, RPS10P16, RPS10P2, RPS10P20, RPS10P27, RPS10P28,
RPS10P3, RPS10P5, RPS11P5, RPS11P7, RPS12P23, RPS12P26, RPS12P27, RPS12P28, RPS13P2, RPS14, RPS14P8, RPS15, RPS15A, RPS15AP1, RPS15AP11, RPS15AP12, RPS15AP16, RPS15AP17, RPS15AP24, RPS15AP25, RPS15AP38, RPS15AP40, RPS15AP5, RPS15P5, RPS16,
RPS16P9, RPS17P2, RPS17P5, RPS18, RPS18P12, RPS18P13, RPS18P6, RPS18P9, RPS19, RPS19P1, RPS19P3, RPS20P14, RPS20P2, RPS20P24, RPS20P35, RPS20P5, RPS21, RPS21P4, RPS23P1, RPS23P2, RPS23P7, RPS23P9, RPS24P16, RPS24P8, RPS25,
RPS26, RPS26P11, RPS26P13, RPS26P15, RPS26P2, RPS26P28, RPS26P3, RPS26P31, RPS26P34, RPS26P35, RPS26P43, RPS26P47, RPS26P54, RPS26P55, RPS26P56, RPS26P6, RPS26P8, RPS27, RPS27A, RPS27AP1, RPS27AP2, RPS27AP3, RPS27P14, RPS27P15, RPS27P20,
RPS27P23, RPS27P25, RPS27P29, RPS28P7, RPS29, RPS2P1, RPS2P2, RPS2P24, RPS2P28, RPS2P4, RPS2P46, RPS2P48, RPS2P7, RPS3, RPS3AP12, RPS3AP22, RPS3AP25, RPS3AP26, RPS3AP29, RPS3AP32, RPS3AP39, RPS3AP4, RPS3AP40, RPS3AP41, RPS3AP43,
RPS3AP44, RPS3AP47, RPS3AP49, RPS3AP5, RPS3AP6, RPS3P6, RPS3P7, RPS4XP1, RPS4XP11, RPS4XP13, RPS4XP14, RPS4XP17, RPS4XP19, RPS4XP2, RPS4XP20, RPS4XP21, RPS4XP22, RPS4XP6, RPS4XP7, RPS4XP8, RPS5P3, RPS6, RPS6P16, RPS6P20, RPS6P21,
RPS6P22, RPS6P25, RPS6P8, RPS7P1, RPS7P10, RPS7P11, RPS7P12, RPS7P14, RPS7P15, RPS7P3, RPS7P4, RPS7P5, RPS7P7, RPS7P8, RPS8P10, RPS8P3, RPS9P1, RPSA2, RPSAP1, RPSAP10, RPSAP11, RPSAP12, RPSAP13, RPSAP14, RPSAP15,
RPSAP16, RPSAP17, RPSAP18, RPSAP19, RPSAP21, RPSAP29, RPSAP3, RPSAP31, RPSAP39, RPSAP4, RPSAP42, RPSAP44, RPSAP45, RPSAP46, RPSAP47, RPSAP48, RPSAP49, RPSAP5, RPSAP53, RPSAP54, RPSAP55, RPSAP6, RPSAP61, RPSAP63, RPSAP69,
RPSAP7, RPSAP73, RPSAP74, RPSAP76, RPSAP8, RPSAP9, RSL24D1P8, RTP4, RUNX3, S100A10, S100A11, S100A4, S100A5, S100A6, S1PR1, S1PR4, SAMD3, SAMD9, SAMHD1, SAMSN1, SASH3, SCIN, SCML4, SCYL3, SDR42E2,
SEC61B, SELL, SELPLG, SEMA4D, SENP2, SENP7, SEPTIN1, SEPTIN7P1, SEPTIN7P6, SEPTIN7P7, SERBP1P1, SERF2, SERPINB9, SETP3, SETP9, SF3A3P2, SH2D1A, SH2D2A, SH2D3A, SH3BGRL3, SHOX, SIDT1, SINHCAFP1, SINHCAFP2, SINHCAFP3,
SIRPB1, SIRPB3P, SIRPG, SIT1, SKAP1, SKP1P1, SLA, SLA2, SLAMF1, SLAMF6, SLAMF7, SLC20A1P2, SLC25A38P1, SLC25A3P1, SLC25A5P1, SLC25A5P2, SLC25A5P3, SLC25A5P5, SLC25A5P6, SLC25A5P7, SLC26A11, SLC2A4, SLC38A1, SLC39A8, SLC60A2P1,
SLC7A5P1, SLC9A4, SLFN12L, SLFN14, SLFN5, SLITRK2, SMAGP, SMARCE1P3, SMARCE1P5, SMARCE1P6, SMC1B, SMIM11B, SMKR1, SNRPCP13, SNRPCP16, SNRPCP19, SNRPCP2, SNRPD2, SNRPD2P1, SNRPEP4, SNRPEP5, SNRPFP1, SNRPG, SNRPGP3, SNRPGP5,
SNX18P1Y, SNX20, SNX22, SNX5P1, SOCS1, SOCS2, SOD1P3, SP100, SP110, SP140, SPATA32, SPATA4, SPN, SPOCK2, SQOR, SRGN, SRP14, SRP54-AS1, SRP9P1, SRRM1P3, SSR4, SSTR3, ST13P13, ST13P15, ST13P19,
ST13P4, ST3GAL1P1, ST8SIA1, ST8SIA4, STAP1, STAT4, STIP1P3, STK17A, STK17B, STK31, STK4, STRADBP1, STRC, SUB1, SUB1P1, SUB1P3, SUB1P4, SUMO1P3, SUMO2P1, SUMO4, SUPT3H, SUSD3, SVIL2P, SYNE1, SYTL3,
TAGAP, TAGLN2P1, TAP1, TAPBP, TBC1D10C, TBX21, TC2N, TCAF2P1, TCF23, TCF7, TCP1P1, TDGP1, TERT, TES, TESPA1, TGFBR3, TGIF2P1, THEM5, THEMIS, THRAP3P1, TIGIT, TIMCCP1, TIMD4, TIMM50, TIMM8AP1,
TIPE2, TMA7, TMC8, TMEM106B, TMEM156, TMEM204, TMEM244, TMEM258, TMEM71, TMPRSS6, TMSB10, TMSB10P1, TMSB4X, TMSB4XP1, TMSB4XP2, TMSB4XP4, TMSB4XP6, TMSB4XP8, TNF, TNFAIP3, TNFAIP8, TNFRSF18, TNFRSF1B, TNFRSF25, TNFRSF4,
TNFRSF9, TNFSF10, TNFSF11, TNFSF14, TNFSF8, TNIP3, TNPO1P1, TOB1, TOMM20P2, TOX4P1, TPI1P1, TPI1P2, TPI1P3, TPI1P4, TPM3P1, TPM3P6, TPM3P8, TPT1P1, TPT1P11, TPT1P12, TPT1P13, TPT1P14, TPT1P2, TPT1P3, TPT1P4,
TPT1P5, TPT1P6, TPT1P7, TPT1P9, TRAC, TRAF1, TRAF3IP3, TRAJ1, TRAJ10, TRAJ11, TRAJ12, TRAJ13, TRAJ14, TRAJ16, TRAJ17, TRAJ18, TRAJ19, TRAJ2, TRAJ20, TRAJ21, TRAJ22, TRAJ23, TRAJ24, TRAJ25, TRAJ26,
TRAJ27, TRAJ28, TRAJ29, TRAJ3, TRAJ30, TRAJ31, TRAJ32, TRAJ33, TRAJ34, TRAJ35, TRAJ36, TRAJ37, TRAJ38, TRAJ39, TRAJ4, TRAJ40, TRAJ41, TRAJ42, TRAJ43, TRAJ44, TRAJ45, TRAJ47, TRAJ48, TRAJ49, TRAJ5,
TRAJ52, TRAJ53, TRAJ54, TRAJ57, TRAJ58, TRAJ6, TRAJ7, TRAJ8, TRAJ9, TRAT1, TRAV1-1, TRAV1-2, TRAV10, TRAV12-1, TRAV12-2, TRAV12-3, TRAV13-1, TRAV13-2, TRAV14DV4, TRAV16, TRAV17, TRAV18, TRAV19, TRAV2, TRAV20,
TRAV21, TRAV22, TRAV23DV6, TRAV24, TRAV25, TRAV26-1, TRAV26-2, TRAV27, TRAV29DV5, TRAV3, TRAV30, TRAV33, TRAV34, TRAV35, TRAV36DV7, TRAV38-1, TRAV38-2DV8, TRAV39, TRAV4, TRAV40, TRAV41, TRAV5, TRAV6, TRAV8-1, TRAV8-2,
TRAV8-3, TRAV8-4, TRAV8-5, TRAV8-6, TRAV9-2, TRBC1, TRBC2, TRBJ1-1, TRBJ1-2, TRBJ1-3, TRBJ1-4, TRBJ1-5, TRBJ1-6, TRBJ2-2, TRBJ2-2P, TRBJ2-4, TRBJ2-5, TRBJ2-6, TRBJ2-7, TRBV1, TRBV10-1, TRBV10-2, TRBV10-3, TRBV11-1, TRBV11-3,
TRBV12-1, TRBV12-2, TRBV12-3, TRBV12-4, TRBV12-5, TRBV13, TRBV14, TRBV15, TRBV16, TRBV18, TRBV19, TRBV2, TRBV20-1, TRBV20OR9-2, TRBV21-1, TRBV23-1, TRBV24-1, TRBV24OR9-2, TRBV25-1, TRBV27, TRBV28, TRBV29-1, TRBV3-1, TRBV3-2, TRBV30,
TRBV4-1, TRBV4-2, TRBV4-3, TRBV5-1, TRBV5-3, TRBV5-4, TRBV5-5, TRBV5-6, TRBV5-7, TRBV5-8, TRBV6-1, TRBV6-2, TRBV6-3, TRBV6-4, TRBV6-5, TRBV6-6, TRBV6-7, TRBV6-8, TRBV6-9, TRBV7-1, TRBV7-2, TRBV7-3, TRBV7-4, TRBV7-5, TRBV7-6,
TRBV7-7, TRBV7-8, TRBV7-9, TRBV9, TRDC, TRDJ3, TRDV1, TRDV3, TRGC1, TRGC2, TRGJ1, TRGJ2, TRGJP2, TRGV1, TRGV10, TRGV11, TRGV2, TRGV3, TRGV4, TRGV5, TRGV5P, TRGV8, TRGV9, TRIM21, TRIM22,
TRIM38, TRMT112, TRMT112P6, TSLIG1, TTC24, TTC39C, TTC4P1, TTI2, TTPAL, TUBA4A, TUBA4B, TUBB8P2, TUFMP1, TXK, TXNP4, TXNP5, TYMS, UBA52, UBA52P3, UBA52P5, UBA52P6, UBASH3A, UBB, UBBP1, UBBP4,
UBE2D3P1, UBE2F-SCLY, UBE2L2, UBE2L4, UBE2L6, UBE2N, UBE2NL, UBE2NP1, UBE2V2P2, UBE2V2P3, UBL5, UBL5P2, UBTFL9, UBXN11, UCP2, UQCR10, UQCR11, USHBP1, UTS2, VAMP5, VAMP8, VDAC1P1, VDAC2P2, VDAC3P1, VPS35P1,
WAS, WBP1LP1, WIPF1, WIPF3, WNT10A, WNT8B, XCL1, XCL2, XPOTP1, XRCC6P1, XRCC6P2, YBX1P10, YTHDF2P1, YWHABP2, YWHAQP6, YWHAZP2, YWHAZP3, YWHAZP4, YWHAZP5, YWHAZP6, ZAP70, ZBED2, ZBTB32, ZBTB8OSP2, ZC3H12D,
ZC3HAV1, ZDHHC20P1, ZFP36L1, ZFR2, ZNF101, ZNF26, ZNF333, ZNF397, ZNF525, ZNF683, ZNF688, ZNF80, ZNF831, ZNF843, ZNF890P, ZNF969P
